GeneRIF Biological Term Annotations
Organism: Homo sapiens
Source: Harmonizome
Statements describing functions of genes distilled from biomedical publications

HSPA5, NDST1, SLC29A4, VEGFA (puromycin; An aminonucleoside antibiotic, derived from the Streptomyces alboniger bacterium, that causes premature chain termination during translation taking place in the ribosome. (Chemical Entities of Biological Interest Ontology, CHEBI_17939))
BTRC, CENPA, OIP5, PLK1 (mis18)
ASL, ASS1, IL1B, NMRAL1 (argininosuccinate)
ADGRV1, LGI1, LGI4 (eptp)
SUB1, TP53 (p53pc4)
ABCG2, NFE2L2, NOS1, SLC25A11 (porphyrins; Natural pigments containing a fundamental skeleton of four pyrrole nuclei united through the alpha-positions by four methine groups to form a macrocyclic structure. (Chemical Entities of Biological Interest Ontology, CHEBI_26214))
MIR708, TMEM88 (mirna708)
CNDP1, FOLH1, MTHFR (gcp)
KCNE3, NPSR1, RGS2 (neurally)
CXCL10, CXCL9, IL2RA (basiliximab)
KNL1, TTK (pp2ab56)
NUDT1, PGK1 (dadp; A purine 2'-deoxyribonucleoside 5'-diphosphate having adenine as the nucleobase. (Chemical Entities of Biological Interest Ontology, CHEBI_16174))
CST7, IDH3B, PTEN, SERPINF1, TGFB1 (shich)
AGRP, ASIP, CARTPT, MC1R, NPY, SIM1 (agouti)
EYA1, OTX2, SIX1, SIX6 (bor)
APOBEC3G, RIGI (duck)
MIR15A, MIR16-1 (mirna15a16)
GABRR1, GABRR2 (rho1)
DERL1, NAAA (pngase)
RHOA, SNW1 (ssej)
ABCB1, CYP3A4, CYP3A5, NOS2 (saquinavir)
BCL9, BCL9L, KAT2A, KMT2D, PYGO2 (pygo2; pygopus family PHD finger 2.  (NCBI Entrez Gene Database, 90780))
MNT, MXD1, MXI1 (rox)
BIRC5, CXCL8, LAMTOR5, MIR520B (mir520b)
APOB, AVPR1B, CCL11, NEXN, NR3C1, SOD1 (thi)
CAD, OTC (carbamoyltransferase)
SLC22A1, SLC22A2, SLC22A3 (famotidine; A guanidine that has formula C8H15N7O2S3. (Chemical Entities of Biological Interest Ontology, CHEBI_4975))
CDKN1B, PFN1 (p27a)
GEMIN6, GEMIN7, GEMIN8, PPM1G, STRAP (unrip)
CLNS1A, LSM10, LSM11, PRMT5, RIOK1 (picln)
